oligosaccharide metabolic process (GO:0009311)
Mus musculus, miEAA, GO Annotations indirect mature

microRNAs (77):
mmu-miR-669c-3p, mmu-miR-1843b-5p, mmu-miR-3572-3p, mmu-miR-1943-5p, mmu-miR-149-5p, mmu-miR-467f, mmu-miR-181a-5p, mmu-miR-871-5p, mmu-miR-434-3p, mmu-miR-185-5p, mmu-miR-17-5p, mmu-miR-3066-5p, mmu-miR-1843a-5p, mmu-miR-764-3p, mmu-miR-106a-5p, mmu-miR-692, mmu-miR-455-3p, mmu-miR-882, mmu-miR-665-3p, mmu-miR-193a-3p, mmu-miR-329-3p, mmu-miR-3470a, mmu-miR-878-3p, mmu-miR-449c-5p, mmu-miR-3085-3p,
mmu-miR-449a-5p, mmu-miR-3057-5p, mmu-miR-466l-5p, mmu-miR-3473a, mmu-miR-466d-5p, mmu-miR-741-3p, mmu-miR-26a-5p, mmu-miR-362-3p, mmu-miR-34a-5p, mmu-miR-1894-5p, mmu-miR-129-1-3p, mmu-miR-19b-3p, mmu-miR-669n, mmu-miR-376c-3p, mmu-miR-449b, mmu-miR-3062-5p, mmu-miR-93-5p, mmu-miR-20b-5p, mmu-miR-466f-3p, mmu-miR-7a-5p, mmu-miR-34c-5p, mmu-miR-5103, mmu-miR-3089-5p, mmu-miR-193b-3p, mmu-miR-706,
mmu-miR-453, mmu-miR-466o-3p, mmu-miR-592-5p, mmu-miR-24-3p, mmu-miR-466k, mmu-miR-872-5p, mmu-miR-466m-3p, mmu-miR-3064-5p, mmu-miR-363-5p, mmu-miR-301b-3p, mmu-miR-30e-5p, mmu-miR-20a-5p, mmu-miR-106b-5p, mmu-miR-671-5p, mmu-miR-466n-3p, mmu-miR-5107-5p, mmu-miR-34b-5p, mmu-miR-129-2-3p, mmu-miR-546, mmu-miR-7b-5p, mmu-miR-688, mmu-miR-466q, mmu-miR-1896, mmu-miR-1195, mmu-miR-374b-5p,
mmu-miR-466i-5p, mmu-miR-9-5p
